# LINC01192

Organism: Homo sapiens
Source: Enrichr library lncHUB lncRNA Co-Expression
Set type: genes whose expression correlates most with the named gene across public RNA-seq samples
Resource: https://amp.pharm.mssm.edu/lnchub/

Genes (100):
ACTA2 ADAM33 AHRR BAG2 BRIP1 C5orf34 CCHCR1 CDKN2C CEP131 CNTROB COL21A1 COX7B2 CSAG1 CSAG2 CSAG3 DACT3 DCST2 DDX53 DEPDC1 DONSON DSN1 DVL2 FAM95C FBXO32 FBXO43
FBXO5 FLCN GADL1 GJC1 GTF2H4 HAUS5 IGFBPL1 IQGAP3 KCNAB3 KCNJ4 KCTD19 KIF23 KIFC1 LCORL LSM11 MAGEA12 MAGEA3 MAGEA6 MARCOL MAST2 MCM3 MEIS3 MTUS2 NAA11 NADK2
NCAPG NCAPH2 NRM NUSAP1 OGN OR2H2 OR8G1 OR8G5 PAGE2 PAGE2B PAGE5 PAGR1 PCP4 PIMREG PPFIA4 PPP1R12C PPP4R3C PRC1 PRRT2 RAB23 RARB RING1 RUMY3 RUMY4 SGO1
SHCBP1 SHOX2 SKA1 SLC22A3 SLC4A7 SLC7A3 SLITRK3 SPC24 SSX1 SSX2 SSX2B SSX3 SSX7 SYT10 TCF19 TMEM200B TPM2 TTLL3 TUBA3C UNC5D VARS2 VCX XAGE5 ZNF367 ZWINT
